GOMF_SPHINGOLIPID_TRANSFER_ACTIVITY
Homo sapiens, MSigDB 2026.2.Hs, GO molecular function

sphingolipid transfer activity

Exact source: GO:0120016

Members (14):
CERT1, CPTP, GLTP, GLTPD2, MTTP, PHETA1, PHETA2, PITPNB, PLEKHA3, PLEKHA8, PLEKHA8P1, PLEKHJ1, PLTP, TMEM63B
